Transcription factor: FOXJ3 (forkhead box J3)
Species: Homo sapiens
Database: ChEA3 tissue library, urinary
Content: genes co-expressed with the factor in samples of this tissue

Co-expressed genes (300):
RP5-1120P11.4, COL23A1, ENPP3, SLC6A3, HCG4P8, RLF, GATAD2B, LATS1, KISS1R, VEGFA, MSL2, SMG7, PRIMA1, SETD2, SEC24B, OTUD4, HSF4, HILPDA, ZC3H11A, MTCO3P12, RBM33, GRIK3, NCOA6, ARNT, ASXL2,
MYSM1, KIF1B, UBTFL6, NR1D2, GPBP1L1, INHBB, POU2F1, ATXN7, PUM2, TENT4A, WDR26, EMSY, MTF1, PURB, CLASP1, KDM3A, SCN4B, PHF12, LGI4, PPFIA4, DOC2A, GSK3B, SEMA5B, RTP2, STK35,
MAP3K2, UBP1, KCNA1, LL22NC03-24A12.9, POGZ, AGO1, PRRC2C, OACYLP, TUT4, IGLV3-7, RC3H1, USP37, OTUD3, SOS1, PRDM2, MCHR1, GOLPH3L, ZKSCAN8, STRN, UBXN7, NUFIP2, F5, MICG, BTNL9, MASP2,
UBN2, ADCY8, RP11-503I22.2, SETD5, SORCS3, KRTAP17-1, USF3, BSPH1, CCNT1, ZNF678, FRZB, ZZZ3, LIN54, TRAV25, FBXO11, KDM7A, HLA-G, ASH1L, IGLV3-12, CCNT2, R3HDM1, PAPOLG, EIF4G3, USP24, IKZF5,
SUPT7L, KRT223P, SERTAD2, PBRM1, JMY, SLC36A1, PIKFYVE, PDE4C, EP300, ARMC8, HIPK1, SFMBT1, ZNF507, SAMD8, TASOR, TAB2, KPNA1, TRIT1, GRK3, CBL, ZNF318, GPATCH8, GPR75, UHMK1, BIRC7,
TSLIG2, ZNF644, ANKRD17, AL022397.1, FAR2P3, MTX3, KCNIP4, KPNA4, DDI2, RPRD2, EPS15, ZCCHC4, NONOP2, ELK4, TMEM39A, ELF2, CA9, ZBTB40, SSH2, SH3RF3, CEP97, PKN2, KANSL1, UBE4B, RFX7,
EPC2, TMEM273, PUM1, AKT3, AFF4, CYP2J2, CIART, ZNF142, ZBED6, PPP4R3A, CLOCK, CDH22, TAS2R5, RASA2, SOCS4, SP3, CIT, RUBCN, TMPPE, SIN3A, PERM1, UBR4, UBAP2L, YEATS2, AGFG1,
SF3B1, KLHL24, RNF169, PPP3R1, HLA-P, TMEM131, CNOT1, SATB2, CLCC1, RP11-10L12.2, RIMOC1, DCAF17, ATL2, KRTAP5-14P, NIPBL, INO80D, SPEN, PLEKHM3, TRAF5, ZBTB11, KLB, RLIM, HEATR5B, S100PBP, CSNK2A2,
PPP1R15B, TARDBP, CREBBP, ARID1A, FNIP1, GLRA1, DCAF1, ADCY10, KMT2A, PDK1, AGO4, NFXL1, TET3, ABL2, TBX19, RAPGEF2, VIRMA, ATXN2, ZNF395, RAB33B, PHKA2, ZNF654, LRRC41, AP000867.14, PLAGL2,
ATF2, RC3H2, SLC30A6, XRN1, WDR5B, RP11-288H12.3, CCNJP2, EVI5, CCDC39, WDR35, OTUD7B, CYP51A1P2, MED13L, ZMYM4, HNRNPKP2, SNX27, FAM193A, LPGAT1, FAM117B, AGO2, NOL3, MED12, EPB41, AHCTF1, CIB4,
EXOC8, PRPF3, RP11-329A14.1, ZNF619, KCNQ4, ACVR2B, ZBTB37, CCSAP, KAT6A, CDK12, RP11-561O4.1, HP1BP3, ZNF107, TRIP12, PDS5A, DCUN1D4, PHKA1P1, ZBTB34, ST7L, PDIK1L, GAPVD1, NFYA, HELZ, HIVEP1, SLC10A7,
ETV3, GUF1, ZSCAN29, ZDBF2, ZFX, RP11-597D13.7, CPSF7, PSME4, FBXO45, KHDC4, RP11-723O4.6, CNOT6L, ALMS1, DHX15, CEP170P1, ASAP1, OCLM, FBXO42, ATF7IP, MED1, AKAP10, WAC, SP1, OGT, RP11-296E7.1
